# Antigen Receptor-Mediated Signaling Pathway (GO:0050851)

Organism: Homo sapiens
Source: Enrichr library GO Biological Process 2026
Set type: genes annotated to a Gene Ontology biological process
Resource: http://www.geneontology.org/

Genes (120):
- TEC (tec protein tyrosine kinase)
- TRB (T cell receptor beta locus)
- GATA3 (GATA binding protein 3)
- PDE4D (phosphodiesterase 4D)
- KHDRBS1 (KH RNA binding domain containing, signal transduction associated 1)
- ZNF683 (zinc finger protein 683)
- INPP5D (inositol polyphosphate-5-phosphatase D)
- BTNL3 (butyrophilin like 3)
- CSK (C-terminal Src kinase)
- HLA-DRB1 (major histocompatibility complex, class II, DR beta 1)
- CD8A (CD8 subunit alpha)
- RIPK2 (receptor interacting serine/threonine kinase 2)
- EIF2B1 (eukaryotic translation initiation factor 2B subunit alpha)
- PRKCB (protein kinase C beta)
- FYN (FYN proto-oncogene, Src family tyrosine kinase)
- SYK (spleen associated tyrosine kinase)
- EIF2B2 (eukaryotic translation initiation factor 2B subunit beta)
- BTN3A2 (butyrophilin subfamily 3 member A2)
- PLCG2 (phospholipase C gamma 2)
- ICOSLG (inducible T cell costimulator ligand)
- CD19 (CD19 molecule)
- CD38 (CD38 molecule)
- IKBKG (inhibitor of nuclear factor kappa B kinase regulatory subunit gamma)
- DENND1B (DENN domain containing 1B)
- ITK (IL2 inducible T cell kinase)
- BMX (BMX non-receptor tyrosine kinase)
- MOG (myelin oligodendrocyte glycoprotein)
- BCL2 (BCL2 apoptosis regulator)
- NFKBIZ (NFKB inhibitor zeta)
- SLC39A6 (solute carrier family 39 member 6)
- BTN1A1 (butyrophilin subfamily 1 member A1)
- BCL10 (BCL10 immune signaling adaptor)
- BTNL8 (butyrophilin like 8)
- CTLA4 (cytotoxic T-lymphocyte associated protein 4)
- BTK (Bruton tyrosine kinase)
- WNK1 (WNK lysine deficient protein kinase 1)
- FYB1 (FYN binding protein 1)
- MEF2C (myocyte enhancer factor 2C)
- LCK (LCK proto-oncogene, Src family tyrosine kinase)
- HHLA2 (HHLA2 member of B7 family)
- EIF2B4 (eukaryotic translation initiation factor 2B subunit delta)
- SPG21 (SPG21 abhydrolase domain containing, maspardin)
- VAV3 (vav guanine nucleotide exchange factor 3)
- RC3H1 (ring finger and CCCH-type domains 1)
- PLCG1 (phospholipase C gamma 1)
- CD3D (CD3 delta subunit of T-cell receptor complex)
- THY1 (Thy-1 cell surface antigen)
- LAX1 (lymphocyte transmembrane adaptor 1)
- CLEC2D (C-type lectin domain family 2 member D)
- BTN2A1 (butyrophilin subfamily 2 member A1)
- EIF2B3 (eukaryotic translation initiation factor 2B subunit gamma)
- CLEC2B (C-type lectin domain family 2 member B)
- PDE4B (phosphodiesterase 4B)
- CLEC2A (C-type lectin domain family 2 member A)
- HLA-DQB1 (major histocompatibility complex, class II, DQ beta 1)
- CD276 (CD276 molecule)
- LAT2 (linker for activation of T cells family member 2)
- LAT (linker for activation of T cells)
- MS4A1 (membrane spanning 4-domains A1)
- FCHO1 (FCH and mu domain containing endocytic adaptor 1)
- MNDA (myeloid cell nuclear differentiation antigen)
- CD28 (CD28 molecule)
- HLA-DPB1 (major histocompatibility complex, class II, DP beta 1)
- UBE2N (ubiquitin conjugating enzyme E2 N)
- TNFRSF21 (TNF receptor superfamily member 21)
- NFKBID (NFKB inhibitor delta)
- PRAM1 (PML-RARA regulated adaptor molecule 1)
- PTPRC (protein tyrosine phosphatase receptor type C)
- TRAF6 (TNF receptor associated factor 6)
- PIK3CD (phosphatidylinositol-4,5-bisphosphate 3-kinase catalytic subunit delta)
- LIME1 (Lck interacting transmembrane adaptor 1)
- BCAR1 (BCAR1 scaffold protein, Cas family member)
- BTN3A1 (butyrophilin subfamily 3 member A1)
- PLEKHA1 (pleckstrin homology domain containing A1)
- CD3E (CD3 epsilon subunit of T-cell receptor complex)
- THEMIS2 (thymocyte selection associated family member 2)
- PIK3CA (phosphatidylinositol-4,5-bisphosphate 3-kinase catalytic subunit alpha)
- MALT1 (MALT1 paracaspase)
- STOML2 (stomatin like 2)
- CD8B (CD8 subunit beta)
- RC3H2 (ring finger and CCCH-type domains 2)
- CD79B (CD79b molecule)
- CD79A (CD79a molecule)
- HLA-A (major histocompatibility complex, class I, A)
- CD3G (CD3 gamma subunit of T-cell receptor complex)
- PTPN22 (protein tyrosine phosphatase non-receptor type 22)
- VTCN1 (V-set domain containing T cell activation inhibitor 1)
- EIF2B5 (eukaryotic translation initiation factor 2B subunit epsilon)
- IKBKB (inhibitor of nuclear factor kappa B kinase subunit beta)
- NCKAP1L (NCK associated protein 1 like)
- SKAP1 (src kinase associated phosphoprotein 1)
- SIVA1 (SIVA1 apoptosis inducing factor)
- NFATC2 (nuclear factor of activated T cells 2)
- PTPRJ (protein tyrosine phosphatase receptor type J)
- BTN2A2 (butyrophilin subfamily 2 member A2)
- MAP3K7 (mitogen-activated protein kinase kinase kinase 7)
- HLA-DRB3 (major histocompatibility complex, class II, DR beta 3)
- BANK1 (B cell scaffold protein with ankyrin repeats 1)
- ZC3H12A (zinc finger CCCH-type containing 12A)
- BTNL2 (butyrophilin like 2)
- ZAP70 (zeta chain of T cell receptor associated protein kinase 70)
- BTN3A3 (butyrophilin subfamily 3 member A3)
- PRKD2 (protein kinase D2)
- CD247 (CD247 molecule)
- BTNL9 (butyrophilin like 9)
- SLA2 (Src like adaptor 2)
- LCP2 (lymphocyte cytosolic protein 2)
- BLK (BLK proto-oncogene, Src family tyrosine kinase)
- SH2B2 (SH2B adaptor protein 2)
- BLNK (B cell linker)
- SPPL3 (signal peptide peptidase like 3)
- CD4 (CD4 molecule)
- RNF31 (ring finger protein 31)
- TXK (TXK tyrosine kinase)
- THEMIS (thymocyte selection associated)
- NFAM1 (NFAT activating protein with ITAM motif 1)
- RBCK1 (RANBP2-type and C3HC4-type zinc finger containing 1)
- FYB2 (FYN binding protein 2)
- ERMAP (erythroblast membrane associated protein (Scianna blood group))
- RFTN1 (raftlin, lipid raft linker 1)
